Transcription factor: FOXD4L6 (forkhead box D4 like 6)
Species: Homo sapiens
Database: ChEA3 tissue library, muscle
Content: genes co-expressed with the factor in samples of this tissue

Co-expressed genes (300):
AC011431.1, RP11-97N10.1, UCN2, CRYBA2, RP11-408A13.2, TRAJ43, HTR6, HNRNPA1P45, OR10D4P, POLR2KP2, FOXD1, ADAT3, AC005077.14, AC010731.6, ABC13-47488600E17.1, GSTM5P1, NDOR1, KRT18P44, OR14K1, CATSPERQ, KLHL17, HOMER2P1, CHTF18, TGIF2P1, ALOX12P1,
TRAJ9, STX1A, KCNH3, C1orf159, ASS1P1, TEX14BP, ADM5, SNRPCP5, REREP1Y, SNAI1, CTD-2318O12.1, PROZ, DDX12P, E2F1, TRBV11-3, PCNX3, CARMIL2, ATP5MC1P4, RP11-142C4.5, SLC25A35, SACK1G, CAD, NPM1P11, ARF1, GDI1,
SMPD4, SLC16A13, QSOX2, MTCO2P33, LMF2, ZNF804A, PKMYT1, AC003973.1, PLA2G12AP1, CBARP, RECQL4, RP11-546M4.1, MEX3D, ANKS6, GANAB, RAVER1, PTBP1, TENT4A, PPAN-P2RY11, AMH, HIRA, PGAM5P1, PANX2, PRR35, EFCAB8,
FCF1P8, CDH24, SNAPC4, PRKCSH, WRAP73, FOSL1, DLK2, CTU1, KLF16, RP13-254B10.1, GALR2, CAMK2N2, AL662852.1, AL929561.1, BX248413.1, CR388407.1, CR547123.1, CR933783.1, RP11-566K11.2, MGAT5B, RBM14, NXPH4, RPL9P33, FANCA, WDR45B,
CAPN15, NLGN2, FOXO3B, NKX1-1, ASPHD2, RP11-551L14.7, SHMT2, SLC25A22, SAMD11, BICD1P1, SLC52A2, FANCG, LRP11, IGKV2-29, NCLN, RP11-350E12.5, ARHGDIA, RP11-441A11.1, RP11-807E13.3, ATXN2L, ACTR3BP4, TMEM59L, MBOAT7, TRAV27, CYP2D8P,
RCC2, AC004980.8, TONSL, GP5, RP5-1173P7.1, LIME1, NLE1, POM121C, MOGS, ATP13A1, SIGMAR1, ELF4, PRKD2, TGFB1, ZSWIM4, SLC38A12, NT5DC2, ENTR1, SF3A2, FREY1, POLD1, MARS1, TRAJ38, MKRN6P, PIEZO1,
NRM, GNG13, PUSL1, MPC1L, TMEM214, KHSRP, DMRTA2, GNL3LP1, KDELR1, GATAD2A, TIMELESS, H2AX, PRSS53, RP11-173E2.1, TNPO2, MARK2P9, MEN1, TUBB, DND1, TLCD3A, FBXL6, DLX2, REEP4, RNF151, SNORC,
COLGALT1, ATP5MFP1, P4HB, C21orf58, RP1-232L24.4, CARMIL3, PSMC3IP, RP11-37O16.8, KCTD5, IL11, C9orf40, PLCB3, SOCS5P4, MFSD12, GNB2, FBXO41, RGS19, CYP27B1, ZDHHC8, ZGLP1, ACD, ARF4P2, TSSK5P, RELL2, CNTROB,
TCF19, NCAPG2, GRIN2D, SPHK1, PLOD3, PIAS3, GMPPB, KIFC1, PLOD1, CELSR3, LMNB2, DCLRE1B, RP5-935K16.2, CENPO, GLA, TMEM184B, ACRV1, LRRC8A, IQGAP3, FKBP10, AKAP17A, OR10K1, LIG1, RAD54L, INPP5E,
WI2-2118C23.2, CTA-246H3.11, TRABD, IMPDH1, FOXL2, PRAF2, TFAP2A, XPO6, B3GALT6, TCF3, DLG4, SLC75A1, KIF7, APC2, GATA2, ABCD1P5, U2AF2, MTCO1P30, CD276, FXYD5, SLC7A1, ALG3, TSPY9, OS9, PFN1,
TACC3, PRSS30P, CLCF1, GMPPA, ELK3, TICRR, TEDC2, DLX4, BOLA3P2, F12, IL17C, SEC24C, LEMD2, UPF1, HCN3, CLSTN3, TP73, DDX41, INCENP, TUBA1C, LTB4R2, RCE1, TK1, UGT2B26P, SPINDOC,
C17orf100, FAM53A, CDC45, CLK2, RP11-599J14.2, RP11-290L7.3, POM121B, PLCG1, HNRNPUL1, GNB1, DPM2, OR5S1P, CDCA5, RP11-65B23.3, PABPC1, EEF2, SCARF2, SHISA5, SLC22A14, PXDN, BOLA2P2, DDOST, CTB-88F18.2, TLX3, FGD1
